Organism: Homo sapiens
Source: Harmonizome dataset GAD Gene-Disease Associations
Set type: disease
Association: gene-disease associations curated from genetic association studies
Measurement: genetic association by data aggregation from genome-wide association and other genetic association studies

Genes (7):
F13A1, F13B, F5, F8, ICAM1, MTHFR, PROCR

Gene list: thrombosis, venous
disease cluster belonging to disease group cardiovascular (Genetic Association Database)
